CDT1 association with the CDC6:ORC:origin complex
Homo sapiens, miEAA, miRPathDB Reactome mature

microRNAs (14):
hsa-miR-100-5p, hsa-miR-130a-3p, hsa-miR-186-5p, hsa-miR-301b-3p, hsa-miR-324-5p, hsa-miR-331-3p, hsa-miR-3666, hsa-miR-4295, hsa-miR-488-3p, hsa-miR-615-3p, hsa-miR-651-3p, hsa-miR-653-5p, hsa-miR-92a-3p, hsa-miR-99a-5p
